Organism: Bos taurus
Source: Gene Ontology annotations
Aspect: molecular function
Evidence codes: ISS sequence or structural similarity

Shown not to apply (1):
- L3HYPDH (trans-L-3-hydroxyproline dehydratase): enables, ISS

GO term: proline racemase activity
Catalysis of the reaction: L-proline = D-proline.
Identifier: GO:0018112
Parent terms: is a amino-acid racemase activity
